microRNA set: Amyotrophic lateral sclerosis (part 2 of 2)
Species: Homo sapiens
Database: miEAA, KEGG mature

microRNAs, continued:
hsa-miR-548f-3p, hsa-miR-548e-3p, hsa-miR-4757-5p, hsa-miR-339-3p, hsa-miR-6742-3p, hsa-miR-3927-3p, hsa-miR-921, hsa-miR-625-5p, hsa-miR-216a-3p, hsa-miR-877-3p, hsa-miR-323a-3p, hsa-miR-214-3p, hsa-miR-324-3p, hsa-miR-7158-3p, hsa-miR-330-5p, hsa-miR-4474-5p, hsa-miR-124-5p, hsa-miR-6078, hsa-miR-3663-3p, hsa-miR-5700, hsa-miR-584-5p, hsa-miR-6832-5p, hsa-miR-4776-5p, hsa-miR-6865-3p, hsa-miR-593-3p,
hsa-miR-342-5p, hsa-miR-9-5p, hsa-miR-3196, hsa-miR-5010-3p, hsa-miR-367-5p, hsa-miR-224-3p, hsa-miR-526b-5p, hsa-miR-7154-3p, hsa-miR-502-3p, hsa-miR-4696, hsa-miR-325, hsa-miR-6787-3p, hsa-miR-6891-5p, hsa-miR-1224-3p, hsa-miR-3614-5p, hsa-miR-4259, hsa-miR-548i, hsa-miR-323a-5p, hsa-miR-374b-3p, hsa-miR-769-5p, hsa-miR-548m, hsa-miR-1207-5p, hsa-miR-4666b, hsa-miR-4670-5p, hsa-miR-3152-3p,
hsa-miR-4793-3p, hsa-miR-873-5p, hsa-miR-8076, hsa-miR-4677-5p, hsa-miR-135a-3p, hsa-miR-7-1-3p, hsa-miR-1283, hsa-miR-4778-3p, hsa-miR-1271-3p, hsa-miR-4714-3p, hsa-miR-6806-3p, hsa-miR-4638-5p, hsa-miR-920, hsa-miR-5196-5p, hsa-miR-215-3p, hsa-miR-3680-3p, hsa-miR-4273, hsa-miR-518a-5p, hsa-miR-4676-3p, hsa-miR-708-3p, hsa-miR-4270, hsa-miR-26a-2-3p, hsa-miR-3678-3p, hsa-miR-144-3p, hsa-miR-28-5p,
hsa-miR-6763-3p, hsa-miR-4768-3p, hsa-miR-3186-3p, hsa-miR-365b-3p, hsa-miR-328-3p, hsa-miR-4781-3p, hsa-miR-425-5p, hsa-miR-548o-3p, hsa-miR-6504-3p, hsa-miR-224-5p, hsa-miR-367-3p, hsa-miR-6507-3p, hsa-miR-514a-5p, hsa-miR-4657, hsa-miR-506-3p, hsa-miR-150-3p, hsa-miR-4433b-5p, hsa-miR-6849-3p, hsa-miR-450b-5p, hsa-miR-943, hsa-miR-647, hsa-miR-5588-3p, hsa-miR-1468-3p, hsa-miR-8052, hsa-miR-3156-3p,
hsa-miR-1-3p, hsa-miR-4474-3p, hsa-miR-204-3p, hsa-miR-6837-5p, hsa-miR-6751-3p, hsa-miR-7106-5p, hsa-miR-27a-3p, hsa-miR-4712-5p, hsa-miR-5584-5p, hsa-miR-4279, hsa-miR-1825, hsa-miR-5571-3p, hsa-miR-23c, hsa-miR-19a-3p, hsa-miR-548aj-5p, hsa-miR-3129-3p, hsa-miR-675-5p, hsa-miR-6792-3p, hsa-miR-548am-3p, hsa-miR-3928-5p, hsa-miR-4446-3p, hsa-miR-5583-5p, hsa-miR-500b-5p, hsa-miR-770-5p, hsa-miR-185-5p,
hsa-miR-4672, hsa-miR-5696, hsa-miR-6799-5p, hsa-miR-4253, hsa-miR-1915-5p, hsa-miR-3183, hsa-miR-6877-5p, hsa-miR-203b-3p, hsa-miR-4423-5p, hsa-miR-5697, hsa-miR-128-1-5p, hsa-miR-6760-3p, hsa-miR-6797-5p, hsa-miR-4662a-3p, hsa-miR-29c-3p, hsa-miR-122b-5p, hsa-miR-603, hsa-miR-29a-3p, hsa-miR-216b-5p, hsa-miR-190a-5p, hsa-miR-4659b-3p, hsa-miR-6867-5p, hsa-miR-548as-3p, hsa-miR-1285-3p, hsa-miR-6771-5p,
hsa-miR-3155b, hsa-miR-7161-3p, hsa-miR-92a-3p, hsa-miR-656-3p, hsa-miR-376a-3p, hsa-miR-329-5p, hsa-miR-498-5p, hsa-miR-1298-3p, hsa-miR-152-5p, hsa-miR-223-3p, hsa-miR-148b-5p, hsa-miR-4472, hsa-miR-1273c, hsa-miR-3198, hsa-miR-634, hsa-miR-4725-3p, hsa-miR-6758-5p, hsa-miR-6778-5p, hsa-miR-4284, hsa-miR-1208, hsa-miR-4307, hsa-miR-513a-5p, hsa-miR-1199-3p, hsa-miR-371a-5p, hsa-miR-3192-3p,
hsa-miR-3134, hsa-miR-208a-3p, hsa-miR-630, hsa-miR-5089-5p, hsa-miR-4496, hsa-miR-4522, hsa-miR-320d, hsa-miR-3915, hsa-miR-3908, hsa-miR-3612, hsa-miR-7704, hsa-miR-551b-5p, hsa-miR-8063, hsa-miR-6728-5p, hsa-miR-4255, hsa-miR-8070, hsa-miR-27a-5p, hsa-miR-6721-5p, hsa-miR-34a-3p, hsa-miR-4795-3p, hsa-miR-3137, hsa-miR-124-3p, hsa-miR-5189-3p, hsa-miR-4767, hsa-miR-7843-3p,
hsa-miR-1295a, hsa-miR-766-5p, hsa-miR-6757-5p, hsa-miR-6764-5p, hsa-miR-3689a-3p, hsa-miR-193a-5p, hsa-miR-6837-3p, hsa-miR-6808-5p, hsa-miR-3614-3p, hsa-miR-5688, hsa-miR-2276-5p, hsa-miR-4498, hsa-miR-8067, hsa-miR-18b-3p, hsa-miR-544b, hsa-miR-4484, hsa-miR-302d-3p, hsa-miR-520a-5p, hsa-miR-1537-5p, hsa-miR-3177-5p, hsa-miR-521, hsa-miR-548ap-5p, hsa-miR-4436b-5p, hsa-miR-6794-5p, hsa-miR-4528,
hsa-miR-4418, hsa-miR-21-3p, hsa-miR-6743-5p, hsa-miR-4778-5p, hsa-miR-6848-3p, hsa-miR-1276, hsa-miR-181b-2-3p, hsa-miR-4701-3p, hsa-miR-3679-3p, hsa-miR-30b-5p, hsa-miR-30d-3p, hsa-miR-3918, hsa-miR-3664-5p, hsa-miR-519c-5p, hsa-miR-3159, hsa-miR-3189-5p, hsa-miR-6886-3p, hsa-miR-302e, hsa-miR-4774-3p, hsa-miR-5580-3p, hsa-miR-564, hsa-miR-130a-5p, hsa-miR-4709-5p, hsa-miR-607, hsa-miR-548a-3p,
hsa-miR-1302, hsa-miR-514b-5p, hsa-miR-7-2-3p, hsa-miR-4539, hsa-miR-889-3p, hsa-miR-608, hsa-miR-6865-5p, hsa-miR-944, hsa-miR-330-3p, hsa-miR-3688-5p, hsa-miR-6780b-5p, hsa-miR-501-3p, hsa-miR-4512, hsa-miR-3118, hsa-miR-4766-5p, hsa-miR-3937, hsa-miR-6089, hsa-miR-5190, hsa-miR-4690-3p, hsa-miR-449c-3p, hsa-miR-6747-3p, hsa-miR-3200-5p, hsa-miR-3160-3p, hsa-miR-5703, hsa-miR-652-5p,
hsa-miR-3689d, hsa-miR-421, hsa-miR-6769a-3p, hsa-miR-4536-5p, hsa-miR-4311, hsa-miR-744-3p, hsa-miR-21-5p, hsa-miR-651-5p, hsa-miR-761, hsa-miR-3605-3p, hsa-miR-3064-5p, hsa-miR-3916, hsa-miR-99b-5p, hsa-miR-6844, hsa-miR-6733-5p, hsa-miR-6887-3p, hsa-miR-629-3p, hsa-miR-6767-3p, hsa-miR-7160-5p, hsa-miR-5685, hsa-miR-520d-3p, hsa-miR-4322, hsa-miR-548aw, hsa-miR-373-5p, hsa-miR-370-3p,
hsa-miR-1304-3p, hsa-miR-516a-3p, hsa-miR-3130-3p, hsa-miR-4794, hsa-miR-7109-5p, hsa-miR-4266, hsa-miR-4297, hsa-let-7b-3p, hsa-miR-4278, hsa-miR-3136-3p, hsa-miR-769-3p, hsa-miR-193b-3p, hsa-miR-548ae-5p, hsa-miR-513c-3p, hsa-miR-7162-3p, hsa-miR-4483, hsa-miR-5008-3p, hsa-miR-6728-3p, hsa-miR-145-5p, hsa-miR-3934-5p, hsa-miR-372-3p, hsa-miR-208b-5p, hsa-miR-6823-5p, hsa-miR-3714, hsa-miR-523-5p,
hsa-miR-664a-3p, hsa-miR-455-5p, hsa-miR-7150, hsa-miR-548ah-5p, hsa-miR-449a, hsa-miR-6510-5p, hsa-miR-650, hsa-miR-578, hsa-miR-4695-3p, hsa-miR-1272, hsa-miR-300, hsa-miR-8082, hsa-miR-23b-3p, hsa-miR-6778-3p, hsa-miR-5684, hsa-miR-376b-3p, hsa-miR-4487, hsa-miR-499a-3p, hsa-miR-5010-5p, hsa-miR-361-5p, hsa-miR-103a-2-5p, hsa-miR-98-5p, hsa-miR-4803, hsa-miR-6881-5p, hsa-miR-6811-3p,
hsa-miR-548a-5p, hsa-miR-548ba, hsa-miR-202-3p, hsa-miR-6836-5p, hsa-miR-2114-5p, hsa-miR-208a-5p, hsa-miR-6877-3p, hsa-miR-6079, hsa-miR-8069, hsa-miR-4687-3p, hsa-miR-497-5p, hsa-miR-5011-5p, hsa-miR-510-5p, hsa-miR-196b-5p, hsa-miR-573, hsa-miR-2681-5p, hsa-miR-6726-5p, hsa-let-7i-5p, hsa-miR-552-5p, hsa-miR-4708-5p, hsa-miR-4724-5p, hsa-miR-4476, hsa-miR-3689a-5p, hsa-miR-326, hsa-miR-6783-3p,
hsa-miR-5187-5p, hsa-miR-7852-3p, hsa-miR-4501, hsa-miR-5692a, hsa-miR-338-5p, hsa-miR-15b-5p, hsa-miR-6076, hsa-miR-105-5p, hsa-miR-5692c, hsa-miR-503-3p, hsa-miR-4667-5p, hsa-let-7f-1-3p, hsa-miR-548at-5p, hsa-miR-5191, hsa-miR-4485-5p, hsa-miR-1238-5p, hsa-miR-5787, hsa-miR-4796-3p, hsa-miR-6807-3p, hsa-miR-1250-3p, hsa-miR-933, hsa-miR-490-3p, hsa-miR-6826-3p, hsa-miR-7855-5p, hsa-miR-6748-5p,
hsa-miR-6870-5p, hsa-miR-516b-5p, hsa-miR-4529-5p, hsa-miR-6852-5p, hsa-miR-6516-3p, hsa-miR-642a-3p, hsa-miR-500b-3p, hsa-miR-5585-5p, hsa-miR-609, hsa-miR-320b, hsa-miR-758-5p, hsa-miR-338-3p, hsa-miR-6833-3p, hsa-miR-4770, hsa-miR-219b-3p, hsa-miR-3128, hsa-miR-3945, hsa-miR-3646, hsa-miR-1273h-3p, hsa-miR-132-3p, hsa-miR-4436a, hsa-miR-4746-3p, hsa-miR-581, hsa-miR-7975, hsa-miR-3935,
hsa-miR-1303, hsa-miR-16-1-3p, hsa-miR-3190-3p, hsa-miR-495-3p, hsa-miR-1914-3p, hsa-miR-4671-3p, hsa-miR-548av-5p, hsa-miR-1247-3p, hsa-miR-4524b-5p, hsa-miR-218-2-3p, hsa-miR-4699-5p, hsa-miR-635, hsa-miR-3973, hsa-miR-6771-3p, hsa-miR-126-3p, hsa-miR-342-3p, hsa-miR-383-5p, hsa-miR-1288-5p, hsa-miR-491-5p, hsa-miR-7515, hsa-miR-3689e, hsa-miR-4424, hsa-miR-502-5p, hsa-miR-96-5p, hsa-miR-6761-5p,
hsa-miR-3668, hsa-miR-378g, hsa-miR-30c-1-3p, hsa-miR-6502-5p, hsa-miR-5687, hsa-miR-142-5p, hsa-miR-4673, hsa-miR-6838-3p, hsa-miR-616-3p, hsa-miR-6745, hsa-miR-766-3p, hsa-miR-212-5p, hsa-miR-1268b, hsa-miR-6780a-5p, hsa-miR-2682-3p, hsa-miR-520d-5p, hsa-miR-670-3p, hsa-miR-5699-5p, hsa-miR-92b-3p, hsa-miR-490-5p, hsa-miR-4465, hsa-miR-6513-3p, hsa-miR-4716-5p, hsa-miR-302a-5p, hsa-miR-184,
hsa-miR-3672, hsa-miR-8066, hsa-miR-6881-3p, hsa-miR-6810-5p, hsa-miR-6810-3p, hsa-miR-545-3p, hsa-miR-3925-3p, hsa-miR-891a-5p, hsa-miR-4447, hsa-miR-3941, hsa-miR-371b-5p, hsa-miR-26b-3p, hsa-miR-4500, hsa-miR-4684-3p, hsa-miR-1229-3p, hsa-miR-4639-5p, hsa-miR-6504-5p, hsa-miR-619-5p, hsa-miR-335-3p, hsa-miR-640, hsa-miR-1252-5p, hsa-miR-122b-3p, hsa-miR-513c-5p, hsa-miR-5197-3p, hsa-miR-3154,
hsa-miR-5091, hsa-miR-146a-5p, hsa-miR-1257, hsa-miR-5088-5p, hsa-miR-3977, hsa-miR-4646-5p, hsa-miR-1255b-2-3p, hsa-miR-5586-3p, hsa-miR-22-5p, hsa-miR-548g-3p, hsa-miR-4761-5p, hsa-miR-1293, hsa-miR-4505, hsa-miR-1247-5p, hsa-miR-7156-3p, hsa-miR-520g-3p, hsa-miR-4731-5p, hsa-miR-30d-5p, hsa-miR-4719, hsa-miR-3650, hsa-miR-3942-3p, hsa-miR-661, hsa-miR-8081, hsa-miR-3143, hsa-miR-605-5p,
hsa-miR-548b-3p, hsa-miR-548ar-3p, hsa-miR-3529-3p, hsa-miR-376a-5p, hsa-miR-4715-3p, hsa-miR-4644, hsa-miR-561-3p, hsa-miR-519d-5p, hsa-miR-191-5p, hsa-miR-588, hsa-miR-2110, hsa-miR-1306-3p, hsa-miR-4425, hsa-miR-4703-5p, hsa-miR-619-3p, hsa-miR-6132, hsa-miR-519a-3p, hsa-miR-429, hsa-miR-4783-3p, hsa-miR-139-3p, hsa-miR-653-5p, hsa-miR-1266-5p, hsa-miR-744-5p, hsa-miR-664b-3p, hsa-miR-4262,
hsa-miR-4715-5p, hsa-miR-4267, hsa-miR-4453, hsa-miR-1915-3p, hsa-miR-3940-5p, hsa-miR-1305, hsa-miR-548ai, hsa-miR-183-3p, hsa-miR-412-3p, hsa-miR-4663, hsa-miR-382-5p, hsa-miR-4439, hsa-miR-30c-5p, hsa-miR-377-5p, hsa-miR-4534, hsa-miR-4648, hsa-miR-519d-3p, hsa-miR-3192-5p, hsa-miR-6794-3p, hsa-miR-663b, hsa-miR-6859-3p, hsa-let-7b-5p, hsa-miR-4659a-5p, hsa-miR-302f, hsa-miR-548h-5p,
hsa-miR-3622b-5p, hsa-miR-7978, hsa-miR-5011-3p, hsa-miR-1287-3p, hsa-miR-4326, hsa-miR-4799-5p, hsa-miR-6768-5p, hsa-miR-6731-5p, hsa-miR-362-3p, hsa-miR-5681b, hsa-let-7f-2-3p, hsa-miR-6860, hsa-miR-7157-3p, hsa-miR-3126-3p, hsa-miR-4486, hsa-miR-8065, hsa-miR-513a-3p, hsa-miR-3620-5p, hsa-miR-3174, hsa-miR-147b-3p, hsa-miR-222-5p, hsa-miR-4477b, hsa-miR-4712-3p, hsa-miR-142-3p, hsa-miR-4475,
hsa-miR-6085, hsa-miR-4514, hsa-miR-511-3p, hsa-miR-1262, hsa-miR-4430, hsa-miR-6873-5p, hsa-miR-3652, hsa-miR-146a-3p, hsa-miR-4471, hsa-miR-24-3p, hsa-miR-654-5p, hsa-miR-6864-5p, hsa-miR-3158-3p, hsa-miR-6857-5p, hsa-miR-633, hsa-miR-4675, hsa-miR-6853-3p, hsa-miR-4464, hsa-miR-4670-3p, hsa-miR-6840-3p, hsa-miR-4482-3p, hsa-miR-22-3p, hsa-miR-181b-3p, hsa-miR-586, hsa-miR-8059,
hsa-miR-542-3p, hsa-miR-651-3p, hsa-miR-15b-3p, hsa-miR-4298, hsa-miR-6775-3p, hsa-miR-3675-5p, hsa-miR-526a-5p, hsa-miR-5701, hsa-miR-4680-3p, hsa-miR-937-5p, hsa-miR-3689b-5p, hsa-miR-3667-5p, hsa-miR-6864-3p, hsa-miR-152-3p, hsa-miR-6720-5p, hsa-miR-4716-3p, hsa-miR-4488, hsa-miR-493-3p, hsa-miR-1275, hsa-miR-346, hsa-miR-6762-5p, hsa-miR-6738-3p, hsa-miR-7151-3p, hsa-miR-1973, hsa-miR-6836-3p,
hsa-miR-217-5p, hsa-miR-6820-3p, hsa-miR-6733-3p, hsa-miR-153-5p, hsa-miR-4679, hsa-miR-548h-3p, hsa-miR-671-3p, hsa-miR-1199-5p, hsa-miR-616-5p, hsa-miR-5093, hsa-miR-4738-3p, hsa-miR-3663-5p, hsa-miR-519b-3p, hsa-miR-4451, hsa-miR-6499-3p, hsa-miR-5589-5p, hsa-miR-320a-3p, hsa-miR-4329, hsa-miR-675-3p, hsa-miR-6514-3p, hsa-miR-4739, hsa-miR-3619-3p, hsa-miR-3065-5p, hsa-miR-548ax, hsa-miR-493-5p,
hsa-miR-3153, hsa-miR-6773-3p, hsa-miR-550a-5p, hsa-miR-6512-3p, hsa-miR-6737-5p, hsa-miR-6510-3p, hsa-miR-218-5p, hsa-miR-4669, hsa-miR-23a-5p, hsa-miR-3140-5p, hsa-miR-8485, hsa-miR-512-5p, hsa-miR-4705, hsa-miR-7853-5p, hsa-miR-4753-3p, hsa-miR-548g-5p, hsa-miR-1244, hsa-miR-6855-5p, hsa-miR-374b-5p, hsa-miR-3655, hsa-miR-4746-5p, hsa-miR-134-3p, hsa-miR-6507-5p, hsa-miR-211-5p, hsa-miR-302b-3p,
hsa-miR-496, hsa-miR-638, hsa-miR-2681-3p, hsa-miR-3913-3p, hsa-miR-451b, hsa-miR-6884-3p, hsa-miR-206, hsa-miR-1323, hsa-miR-1256, hsa-miR-526b-3p, hsa-miR-6779-3p, hsa-miR-6512-5p, hsa-miR-1184, hsa-miR-4649-5p, hsa-miR-7108-5p, hsa-miR-1178-3p, hsa-miR-146b-5p, hsa-miR-520f-5p, hsa-miR-1290, hsa-miR-126-5p, hsa-miR-6790-5p, hsa-miR-5189-5p, hsa-miR-200c-3p, hsa-miR-6803-5p, hsa-miR-6818-5p,
hsa-miR-4745-5p, hsa-miR-6893-5p, hsa-miR-4438, hsa-miR-765, hsa-miR-4254, hsa-miR-4633-3p, hsa-miR-576-5p, hsa-miR-621, hsa-miR-6891-3p, hsa-miR-615-5p, hsa-miR-18b-5p, hsa-miR-1267, hsa-miR-3622b-3p, hsa-miR-6862-5p, hsa-miR-32-5p, hsa-miR-4490, hsa-miR-6872-3p, hsa-miR-432-3p, hsa-miR-6515-3p, hsa-miR-4747-5p, hsa-miR-517-5p, hsa-let-7g-5p, hsa-miR-3187-3p, hsa-miR-5698, hsa-miR-562,
hsa-miR-3135b, hsa-miR-520b-3p, hsa-miR-584-3p, hsa-miR-6739-5p, hsa-miR-194-3p, hsa-miR-6867-3p, hsa-miR-3974, hsa-miR-8072, hsa-miR-377-3p, hsa-miR-508-5p, hsa-miR-4519, hsa-miR-548an, hsa-miR-4677-3p, hsa-miR-151a-5p, hsa-miR-425-3p, hsa-miR-6809-3p, hsa-miR-3181, hsa-miR-4694-3p, hsa-miR-519c-3p, hsa-miR-548p, hsa-miR-4763-5p, hsa-miR-2117, hsa-miR-8089, hsa-miR-6842-3p, hsa-miR-5195-3p,
hsa-miR-4427, hsa-miR-555, hsa-miR-4272, hsa-miR-18a-3p, hsa-miR-3920, hsa-miR-4656, hsa-miR-4324, hsa-miR-4701-5p, hsa-miR-4661-3p, hsa-miR-4692, hsa-miR-548z, hsa-miR-3180-3p, hsa-miR-885-5p, hsa-miR-125a-5p, hsa-miR-365a-5p, hsa-miR-3175, hsa-miR-6505-3p, hsa-miR-507, hsa-miR-4784, hsa-miR-1470, hsa-miR-1266-3p, hsa-miR-301b-3p, hsa-miR-3124-3p, hsa-miR-5002-5p, hsa-miR-215-5p,
hsa-miR-181c-3p, hsa-miR-6890-3p, hsa-miR-486-5p, hsa-miR-23a-3p, hsa-miR-3179, hsa-miR-370-5p, hsa-miR-6851-3p, hsa-miR-4325, hsa-miR-575, hsa-miR-6816-5p, hsa-miR-6811-5p, hsa-miR-107, hsa-miR-5691, hsa-miR-6760-5p, hsa-miR-6734-3p, hsa-miR-5681a, hsa-miR-423-3p, hsa-miR-4772-3p, hsa-miR-3667-3p, hsa-miR-134-5p, hsa-miR-4729, hsa-miR-4740-3p, hsa-miR-618, hsa-miR-4731-3p, hsa-miR-7113-5p,
hsa-miR-122-3p, hsa-miR-125a-3p, hsa-miR-6074, hsa-miR-4260, hsa-miR-155-5p, hsa-miR-4293, hsa-miR-4691-3p, hsa-miR-3682-5p, hsa-miR-34c-5p, hsa-miR-6747-5p, hsa-miR-30b-3p, hsa-miR-6500-5p, hsa-miR-376a-2-5p, hsa-miR-6727-3p, hsa-miR-7160-3p, hsa-miR-210-3p, hsa-miR-3675-3p, hsa-miR-203a-3p, hsa-miR-1270, hsa-miR-5003-3p, hsa-miR-4511, hsa-miR-4659b-5p, hsa-miR-569, hsa-miR-4714-5p, hsa-miR-516b-3p,
hsa-miR-1185-2-3p, hsa-miR-450b-3p, hsa-miR-1185-5p, hsa-miR-548ao-3p, hsa-miR-550a-3-5p, hsa-miR-3924, hsa-miR-1227-3p, hsa-miR-7851-3p, hsa-miR-331-3p, hsa-miR-4723-5p, hsa-miR-4708-3p, hsa-miR-18a-5p, hsa-miR-524-5p, hsa-miR-7157-5p, hsa-miR-2054, hsa-miR-561-5p, hsa-miR-6770-5p, hsa-miR-6866-5p, hsa-miR-7161-5p, hsa-miR-548l, hsa-miR-6824-3p, hsa-miR-30c-2-3p, hsa-miR-6513-5p, hsa-miR-6720-3p, hsa-miR-1271-5p,
hsa-miR-6741-3p, hsa-miR-25-5p, hsa-miR-4801, hsa-miR-6835-3p, hsa-miR-93-3p, hsa-miR-4492, hsa-miR-3138, hsa-miR-33a-5p, hsa-miR-3657, hsa-miR-891a-3p, hsa-miR-3136-5p, hsa-miR-1297, hsa-miR-4741, hsa-miR-582-3p, hsa-miR-3662, hsa-miR-590-5p, hsa-miR-4276, hsa-miR-4802-5p, hsa-miR-384, hsa-miR-550b-3p, hsa-miR-509-3-5p, hsa-miR-6805-5p, hsa-miR-6807-5p, hsa-miR-6501-5p, hsa-miR-892c-3p,
hsa-miR-3191-5p, hsa-miR-4467, hsa-miR-1909-3p, hsa-miR-4667-3p, hsa-miR-6879-3p, hsa-miR-548e-5p, hsa-miR-5571-5p, hsa-miR-6829-3p, hsa-miR-548x-3p, hsa-miR-4308, hsa-miR-3140-3p, hsa-miR-449b-3p, hsa-miR-574-3p, hsa-miR-877-5p, hsa-miR-137-3p, hsa-let-7i-3p, hsa-miR-6765-5p, hsa-miR-513b-5p, hsa-miR-539-5p, hsa-miR-636, hsa-miR-6835-5p, hsa-miR-5586-5p, hsa-miR-454-3p, hsa-miR-583, hsa-miR-1322,
hsa-miR-195-3p, hsa-miR-4665-5p, hsa-miR-6744-5p, hsa-miR-221-5p, hsa-miR-7850-5p, hsa-let-7g-3p, hsa-miR-543, hsa-miR-4662a-5p, hsa-miR-873-3p, hsa-miR-195-5p, hsa-miR-671-5p, hsa-miR-940, hsa-miR-589-3p, hsa-miR-3976, hsa-miR-6759-3p, hsa-miR-1203, hsa-miR-6793-5p, hsa-miR-642b-3p, hsa-miR-320e, hsa-miR-6892-3p, hsa-miR-3611, hsa-miR-642a-5p, hsa-miR-6828-5p, hsa-miR-7162-5p, hsa-miR-4257,
hsa-miR-570-3p, hsa-miR-593-5p, hsa-miR-492, hsa-miR-5590-5p, hsa-miR-33a-3p, hsa-miR-655-3p, hsa-miR-558, hsa-miR-4713-3p, hsa-miR-7107-5p, hsa-miR-6792-5p, hsa-miR-2115-3p, hsa-miR-34a-5p, hsa-miR-4524a-5p, hsa-miR-7155-5p, hsa-miR-4685-5p, hsa-miR-8080, hsa-miR-5704, hsa-miR-1265, hsa-miR-1284, hsa-miR-3064-3p, hsa-miR-4420, hsa-miR-548aq-5p, hsa-miR-4517, hsa-miR-6741-5p, hsa-miR-570-5p,
hsa-miR-218-1-3p, hsa-miR-548n, hsa-miR-33b-5p, hsa-miR-3158-5p, hsa-miR-296-3p, hsa-miR-4302, hsa-miR-1206, hsa-miR-3146, hsa-miR-5582-5p, hsa-miR-4327, hsa-miR-4755-5p, hsa-miR-6846-3p, hsa-miR-1226-5p, hsa-miR-548ak, hsa-miR-483-3p, hsa-miR-7151-5p, hsa-miR-924, hsa-miR-6871-3p, hsa-miR-4755-3p, hsa-miR-580-3p, hsa-miR-30a-5p, hsa-miR-4764-5p, hsa-miR-188-3p, hsa-miR-6754-3p, hsa-miR-302d-5p,
hsa-miR-922, hsa-miR-8057, hsa-miR-4732-5p, hsa-miR-8068, hsa-miR-450a-2-3p, hsa-miR-5680, hsa-miR-149-5p, hsa-miR-518c-3p, hsa-miR-3173-3p, hsa-miR-657, hsa-miR-4728-5p, hsa-miR-20a-5p, hsa-miR-4473, hsa-miR-5591-3p, hsa-miR-4433a-3p, hsa-miR-1180-3p, hsa-miR-4274, hsa-miR-103b, hsa-miR-4743-5p
